Organism: Homo sapiens
Source: PTMsigDB
Category: disease-associated sites curated by PhosphoSitePlus

Proteins with sites that go up (4):
- CDC37 (cell division cycle 37, HSP90 cochaperone): S13 up; PMID 25788269
- STAT5B (signal transducer and activator of transcription 5B): S193 up; PMID 22442148
- CSNK2B (casein kinase 2 beta): S209 up; PMID 25788269
- STAT3 (signal transducer and activator of transcription 3): Y705 up; PMID 22116549

Proteins with sites that go down (1):
- P35226: S316 down

Signature: B cell lymphoma
